Compound: PD228954
Species: Homo sapiens
Database: Probes & Drugs

Targets (7):
- GAA (alpha glucosidase): biochemical pActivity 4.65
- FFP: biochemical pActivity 5.07
- FTL (ferritin light chain): biochemical pActivity 4.3
- MEN1 (menin 1): biochemical pActivity 4.92
- POLB (DNA polymerase beta): biochemical pActivity 4.35
- KMT2A (lysine methyltransferase 2A): biochemical pActivity 4.92
- FBXO3 (F-box protein 3): biochemical pActivity 6.0
